# FBXO family protein binding

Organism: Caenorhabditis elegans
Source: Gene Ontology annotations
Aspect: molecular function
Evidence codes: IPI physical interaction

Binding to a member of the FBXO protein family. Members of this family have an F-box protein motif of approximately 50 amino acids that functions as a site of protein-protein interaction.

Genes annotated directly (1):
- egl-3 (Neuroendocrine convertase 2): enables, IPI with fsn-1 PMID:23665919

Identifier: GO:0098770
Parent terms: is a protein binding
